Organism: Mus musculus
Source: ChIP-Atlas target genes
Method: ChIP-seq peaks within 1 kb of the transcription start site, averaged over public experiments; at most 1,000 genes are listed

Genes ranked by mean peak score (7):
- Asmt (acetylserotonin O-methyltransferase)
- Oasl1 (2'-5' oligoadenylate synthetase-like 1)
- Sspn (sarcospan)
- Dux (double homeobox)
- Sfi1 (Sfi1 homolog, spindle assembly associated (yeast))
- Gm51573 (predicted gene, 51573)
- Snx16 (sorting nexin 16)

Factor: Lmna (lamin A)
